Organism: Candida dubliniensis CD36
Source: Gene Ontology annotations
Aspect: biological process
Evidence codes: IEA electronic annotation

Genes annotated directly: acts upstream of or within, IEA (4):
- CD36_46680 (cohesin-loading factor complex subunit)
- MCD1 (kleisin alpha)
- SMC1 (cohesin subunit)
- SMC3 (cohesin subunit)

GO term: chromatin looping
A chromatin organization process that starts with the loading of an extrusion motor (by an SMC family complex) onto the chromatin, followed by chromatin extrusion that stops at loop anchoring sites on the chromosome.
Identifier: GO:0140588
Synonyms: chromatin loop assembly; DNA loop extrusion
Parent terms: is a chromatin organization
